ADCYAP1
Homo sapiens, miEAA, miRTarBase mature

microRNAs (23):
hsa-miR-106a-3p hsa-miR-1277-5p hsa-miR-1284 hsa-miR-1305 hsa-miR-1323 hsa-miR-190a-3p hsa-miR-1976 hsa-miR-221-5p hsa-miR-335-3p hsa-miR-450b-5p hsa-miR-452-3p hsa-miR-4695-3p hsa-miR-4778-3p hsa-miR-4803 hsa-miR-5011-5p hsa-miR-548o-3p hsa-miR-607 hsa-miR-6074 hsa-miR-6083 hsa-miR-6868-5p hsa-miR-8066 hsa-miR-8073 hsa-miR-885-3p
